Organism: Homo sapiens
Source: GenCC gene-disease validity submissions

Genes (1):
- MATN3 (matrilin 3): strong (autosomal dominant, Ambry Genetics); strong (autosomal dominant, Labcorp Genetics (formerly Invitae)) PMID:11479579 PMID:11479597; supportive (autosomal dominant, Orphanet) PMID:20301302; definitive (autosomal dominant, G2P) PMID:11479597 PMID:13849708; 1 more

Disease: multiple epiphyseal dysplasia type 5
Identifier: MONDO:0011765
